PFOCR Pathway Figure Associations 2023
Organism: Homo sapiens
Source: Harmonizome

## PMC2810629__F1
Tale of Transforming Growth FactorB (TGFB) Signaling: A Soigné Enigma (Pathway Figure Optical Character Recognition, )
Genes: DAB2, GSK3B, SMAD2, SMAD3, SMAD4, TRAF6

## PMC2759052__F1
Signal transduction pathway mediated by epidermal growth factor receptor (EGFR) (Pathway Figure Optical Character Recognition, )
Genes: EGFR, MTOR, TSC2

## PMC186370__F1
Spot 42 RNA mediates discoordinate expression of the E. coli galactose operon (Pathway Figure Optical Character Recognition, )
Genes: CRP, GAL, GALE, GALM, GALT

## PMC2258669__F3
Enzymatic reactions and assays (Pathway Figure Optical Character Recognition, )
Genes: GAPDH, GK2, HPR

## PMC3170448__F5
Simply comparing and contrasting the expression patterns of perturbed genes was inadequate for deciphering the MAPK pathway response dynamics (Pathway Figure Optical Character Recognition, )
Genes: DUSP14, FGF7, MAP2, RAC2, TRO, YWHAZ

## PMC3041778__F8
Proposed mechanism by which PRL may affect CPT1 enzyme activity in breast cancer cells (Pathway Figure Optical Character Recognition, )
Genes: CPT1A, PPARA, PRLR

## PMC2681728__F8
Proposed model of the role of p47 in E (Pathway Figure Optical Character Recognition, )
Genes: FYN, PCGF5, PTPN2

## PMC2696288__F7
Protein Acetylation Microarray Reveals NuA4 Controls Key Metabolic Target Regulating Gluconeogenesis (Pathway Figure Optical Character Recognition, )
Genes: PC, PCK1, SIRT1

## PMC3164770__F2
Impact of Genetics on the Diagnosis and Treatment of Renal Cancer (Pathway Figure Optical Character Recognition, )
Genes: HIF1A, TGFA, VHL

## PMC2749259__F2
Hypothetical diagram of possible sites of action of non-opioids in the regulatory pathway of IL-6 (Pathway Figure Optical Character Recognition, )
Genes: IL6R, JAK1, SOCS3, STAT1, STAT3

## PMC2677440__F7
Rhinovirus-Induced Major Airway Mucin Production Involves a Novel TLR3-EGFR-Dependent Pathway (Pathway Figure Optical Character Recognition, )
Genes: AREG, EGFR, MUC5AC, TGFA, TLR3

## PMC3113646__F6
TGFBeta-and bleomycin-induced extracellular matrix synthesis is mediated through Akt and mammalian target of rapamycin (mTOR) (Pathway Figure Optical Character Recognition, )
Genes: MTOR, PI3, TIMP2, TIMP3

## PMC3248218__F3
NUAK2: an emerging acral melanoma oncogene (Pathway Figure Optical Character Recognition, )
Genes: MTOR, NUAK2, RHEB, TSC1, TSC2

## PMC2100073__F6
Filamentation signaling pathway recovered completely (Pathway Figure Optical Character Recognition, )
Genes: CDC42, CDC7, CDH1, FAR1

## PMC1899901__F6
A schematic model depicting the role of Artemis in the cellular response to IR (Pathway Figure Optical Character Recognition, )
Genes: ATM, CDK1, PLK1, WEE1

## PMC2731267__F1
Some putative molecular mechanisms that underlie the antineoplastic activity of mesalazine (Pathway Figure Optical Character Recognition, )
Genes: APC, EGF, EGFR, TGFA

## PMC3236456__F2
Fungal cell wall pathogen-associated molecular patterns (PAMPs) and their host-pattern recognition receptors (PRRs) (Pathway Figure Optical Character Recognition, )
Genes: TLR2, TLR6, TLR9, TNF

## PMC2892366__F10
A model for the function of GCN2, ATF4, ASNS and Asn in conferring tumour cell protection from microenvironment stress (Pathway Figure Optical Character Recognition, )
Genes: ASNS, ATF4, SLC1A4

## PMC1138975__S1
High-throughput metabolic state analysis: the missing link in integrated functional genomics of yeasts (Pathway Figure Optical Character Recognition, )
Genes: MAL, MET, TYR

## PMC3172101__F1
New additions to the Hippo pathway in flies (a) and man (b) (Pathway Figure Optical Character Recognition, )
Genes: AMOT, CD44, FRMD6, TAFAZZIN, WBP2

## PMC3064425__F2
Dietary agents on the extrinsic and intrinsic pathways of apoptosis in prostate cancer (Pathway Figure Optical Character Recognition, )
Genes: BAX, BID, DIABLO, FADD, FAS, TNF

## PMC2988681__F2
Programming anoikis induction (Pathway Figure Optical Character Recognition, )
Genes: FADD, FAS, GSK3B, SRC

## PMC3123543__F4
Overlaid networks predicted by the PLS method and generated by IPA pathway designer (Pathway Figure Optical Character Recognition, )
Genes: ELF2, EREG, MIDN, TES

## PMC3247754__F3
Simplified view of the glucose sensing mechanisms in S (Pathway Figure Optical Character Recognition, )
Genes: NRG1, OTP, PDE12, TPK1, TSTD1

## PMC2715245__F7
Comparison of models for FRAXA and APC-inducible chromosome fragility (Pathway Figure Optical Character Recognition, )
Genes: APC, ATM, ATR

## PMC2952492__F1
Regulation of neo-vascularization by SDF-1 (Pathway Figure Optical Character Recognition, )
Genes: CXCR4, EPO, TPO, VEGFA

## PMC2679302__F2
Network contains downregulated genes and identified around NFKB gene (Pathway Figure Optical Character Recognition, )
Genes: HLA-F, MADD, PYCARD, SAA1

## PMC1525228__F9
Diagram depicting the mechanism by which NGF may inhibit GSK-3B and promote axon growth (Pathway Figure Optical Character Recognition, )
Genes: BDNF, GSK3B, NGF, PTEN

## PMC2730119__F3
Scheme showing the role of different signaling pathways in mediating the effect of high K intake on ROMK and BK channels in the CCD (Pathway Figure Optical Character Recognition, )
Genes: SGK1, WNK1, WNK4

## PMC2213208__F1
Activation of the vagus nerve leads to the release of acetylcholine (Ach) that binds to Alpha-7 nicotinic receptors (A7 nAChR) on cytokine producing cells (Pathway Figure Optical Character Recognition, )
Genes: HMGB1, SOCS3, STAT3, TNF

